Organism: Homo sapiens
Source: KEA3, BioGRID 2021 library
Content: binding partners from BioGRID

Interacting proteins (2):
- HSP90AA1 (heat shock protein 90 alpha family class A member 1)
- NEDD4 (NEDD4 E3 ubiquitin protein ligase)

Kinase: GRK7 (G protein-coupled receptor kinase 7)
